occult macular dystrophy
Rattus norvegicus, Rat Genome Database disease ontology annotations

A macular degeneration that is characterized by a central cone dysfunction leading to a loss of vision with a normal fundus and normal fluorescein angiography findings.

Identifier: DOID:0050578
Synonyms: OCCULT MACULOPATHY; OCMD; OMD
Parent terms: is a macular degeneration
Evidence codes: ISO sequence orthology

Genes annotated directly (4):
- Abca4 (ATP binding cassette subfamily A member 4): ISO from ClinVar PMID:10958763
- Alms1 (ALMS1, centrosome and basal body associated protein): ISO from ClinVar PMID:25741868
- Capn5 (calpain 5): ISO from ClinVar PMID:25741868
- Rp1l1 (RP1 like 1): ISO from OMIM; ISO from ClinVar PMID:20826268
